TROPICAMIDE
Homo sapiens, Harmonizome dataset DGIdb Drug Targets 2026

Link: https://dgidb.org/results?searchType=drug&searchTerms=TROPICAMIDE
Set type: drug
Association: protein-drug associations by data aggregation and curation
Measurement: association by data aggregation

Genes (9):
- ZACN (zinc activated ion channel)
- CHRNA2 (cholinergic receptor nicotinic alpha 2 subunit)
- KCNN3 (potassium calcium-activated channel subfamily N member 3)
- KCNN2 (potassium calcium-activated channel subfamily N member 2)
- KCNN1 (potassium calcium-activated channel subfamily N member 1)
- CHRM4 (cholinergic receptor muscarinic 4)
- CHRM3 (cholinergic receptor muscarinic 3)
- CHRM5 (cholinergic receptor muscarinic 5)
- CHRM2 (cholinergic receptor muscarinic 2)
